# alpha-methylacyl-CoA racemase deficiency

Organism: Homo sapiens
Source: Rat Genome Database disease ontology annotations
Evidence codes: EXP inferred from experiment; IAGP association of genotype and phenotype; ISS sequence or structural similarity

A peroxisomal disease that is characterized by retinitis pigmentosa resulting in progressive visual failure, learning difficulties, a peripheral neuropathy, and hypogonadism and that has material basis in homozygous mutation in the AMACR gene on chromosome 5p13.2-q11.1.

Genes annotated directly (1):
- AMACR (alpha-methylacyl-CoA racemase): EXP from CTD; IAGP from OMIM; IAGP from ClinVar PMID:28492532; 1 more

Identifier: DOID:0060602
Synonyms: AMACRD; AMACR Deficiency
Parent terms: is a lipid metabolism disorder; is a nervous system disease; is a peroxisomal disease
